Phenotype: absent retina inner plexiform layer
Species: Mus musculus
Database: Mouse Genome Informatics, Mammalian Phenotype annotations of single-gene genotypes
Description: absence of the retinal cell layer where bipolar and amacrine cell axons synapse with ganglion cell dendrites
Identifier: MP:0008514
Synonyms: absent retina IPL; absent retinal inner plexiform layer; absent retinal IPL
Parent terms: is a abnormal retina inner plexiform layer morphology

Genes whose perturbation gives this phenotype (2):
- Gdf11 (growth differentiation factor 11): Gdf11<tm1Clf>/Gdf11<tm1Clf> PMID:15976303
- Ptf1a (pancreas specific transcription factor, 1a): Ptf1a<tm1.1(cre)Cvw>/Ptf1a<tm1.1(cre)Cvw> PMID:17075007
